Organism: Homo sapiens
Source: ChEA3 tissue library, hematopoietic
Content: genes co-expressed with the factor in samples of this tissue

Co-expressed genes (300):
COX6CP14 MTMR8 DNAJC19P1 ZNF93 RIPK1 RP11-161H23.8 PIN4P1 ZNF701 RPSAP36 ATG7 RP11-124G5.2 SRSF10 BTN2A2 RP11-1198D22.1 RP11-403N16.5 STMN1 HNRNPLP1 SQOR DCTD IL15RA PLAA CYP4A22 E2F4 LRP5L TAAR5
MAP2K3 CH17-39B16.2 FMR1 PIK3AP1 TBCAP2 SLC25A5P4 FRG1FP NPY RP11-147L13.7 SPATA2 BARD1 ABC13-47656900H15.1 EZH2P1 OR4C13 SNX24 TARDBPP1 EDEM1 AGBL2 SNRNP200 WWC3 OR8S1 NUP88 C17orf75 RPS15AP16 RETREG1
OR4C9P TOP2B UBE2H LIPT2 DDB2 TSPAN5 MIER1 DHX8 CCDC163 OR7E59P RP11-575C1.1 COQ10B AKAP12 KCNAB1 RP11-322L17.1 TULP4 RIMKLB PLGLA AOX2P GRAMD2A RP11-124L9.1 H4C15 THUMPD1 ZNF613 ZC3H7A
FANCI RP11-1070B7.1 MDM2 CENPU PROSER1 FAXDC2 RP11-78F17.3 DCAF5 SMDT1 RGS9 FHDC1 BRD3OS ACSL6 ARHGAP42P5 NECAP1P2 RP11-592P9.3 TAF13P2 CGA STK38 POU2AF3 RPL12P9 DNTT ACBD6 PCBP2P3 LCORL
WDR76 VPREB3 NDUFB10P1 GYPA RP11-423H2.1 HEMGN SELENBP1 VAPB TRIM58 CDC27P3 RP11-98J23.2 SOX6 TNS1 TRIM10 FLCN RP5-1059H15.1 HBD RPL21P28 RP11-475I24.1 ATP6V1A EPB42 CDC73 ZNF736P1Y MCM6 ALAS2
ATAD2 GAB1 ZNF683 TDH ABCC13 PSMD10P3 JAZF1 NUSAP1 AP000357.4 STRADB SNCA C1orf87 SLC2A1 HMGN2P19 ALG6 OR6R2P BPGM FHIT TMEM243 JMJD1C SLC4A1 PSEN1 ETNK1 TBCCD1 PIGQ
CTBP2P8 CHM AC006427.2 IL12A IFIT1B KAT2B RNF43 MKRN1 EMC3 AC008427.2 FECH YPEL4 UEVLD UBE3C ABCB5 MKI67 KIAA1586 PAQR9 DNMT3L DMTN CALCB EFCAB14P1 RP11-119H12.1 XXBAC-B562F10.12 CTBP2P7
DOCK11P1 SASS6 SLC25A37 EZH2 DUXAP8 PLEK2 ART4 BTNL10P AHSP PGK1P2 CCNF PPM1A ARHGEF4 ANKRD9 RNFT2 HMBS RP11-360D2.1 ZNF80 HECTD4 GRM4 GYPB CDC27 GLYATL1P2 SLC14A1 ZNF562
HNRNPH1 ATP1B3 E2F1 UBA52P6 ATM MKLN1 RHD HIPK3 PAG1 TNFRSF25 RPL7P53 RPSAP2 RBM38 APOC1P1 TMCC2 NTN5 PPP4R1L DCAF12 RIOK3 LCN10 CD79B TSPY14P SUCLG1 DPPA3 RABGGTB
ATOSB EXOSC7 ZNF280D BCL9 ATP1B2 TENT5C RRM2 HBM CNPY4 RAPGEF5 RP11-597K23.1 LPIN2 ACHE RHCE PTGES3P1 ALPP RP11-123C21.2 ZNF826P HJURP TANGO2 KIAA0040 NCEH1 OSBP2 TRAK2 CARHSP1
POM121L7P PHOSPHO1 KMT5A BIRC2 AQP1 YPEL3 HLA-DOA SAMM50 ZCCHC4 MIMS2 ABCB6 PSMC1P8 ADIPOR1 MFF GLRX5 HMGB2 MPPED2 TLCD4 HMGB1 ERMAP RANBP10 SV2C RP11-259P15.3 ZNF37BP CCDC167
RFWD3 RP11-599J14.2 RP11-577H5.5 GRIK4 NATD1 TMOD1 CPEB4 NDUFAF6 AHSA2P AP3M1 AC024560.3 CR1L GMPR ZNF852 MXI1 CHRNB4 RP11-206F17.2 BAG1 AC090958.5 TAF8 GYPC PTBP2 SNX22 ARHGAP42 KIF18B

Transcription factor: E2F2 (E2F transcription factor 2)
